# ATHB21 binding targets

Organism: Arabidopsis thaliana
Source: Plant Cistrome DAP-seq (O'Malley et al. 2016)
Assay: DAP-seq on native, methylated leaf genomic DNA
Peaks: 7560
Target rule: peak summit from 1,000 bp upstream to 200 bp downstream of the gene start

Genes with a peak near their start (2552):
RAN4, AT1G50120, MUB1, AT2G22760, ATH1, AT2G21550, AT4G11211, CBL9, AT5G47260, AT3G59570, ATCSA-1, PIP5K9, AT1G56020, CLE14, JAL22, AT5G28190, AT1G26795, STP1, LEW3, WRKY64, AT5G07230, DUF2, AT5G50020, WRKY12, AGP13,
AT2G18750, AT5G41780, AT3G02960, AT5G03010, AT4G00700, AT3G46270, AT5G54400, AT5G08220, MBD8, TUB9, MYB37, PKDM7D, AT2G01023, AT5G58410, AT1G16489, AT5G56460, AT5G65650, PARP1, AT3G22072, AT3G50674, NSP4, NHX5, GSTU5, RPL23AA, AT5G44910,
AT3G07310, ARI14, AT3G10900, AT2G31990, AT3G01620, AT4G34415, AT5G33370, AT5G59480, AUG7, AT3G09950, AT2G41890, AT5G48730, SBP1, NAC1, TGA7, AT5G41774, SFR2, LAG1, bHLH115, CPK26, AT4G29700, FKBP13, CRK37, RLP30, XERICO,
AT5G10780, MYB45, AT4G17585, AT5G23700, AT4G11393, AT5G07580, AT3G23850, ENT6, CDEF1, ATGRIP, COR413-PM1, APC7, PDE334, AT1G77100, AT5G22560, AT5G61605, AT4G35070, CHR24, BBX15, AT1G08580, PP2AA3, PHB4, AT3G23270, AT1G06330, AT5G24000,
RLP20, SBH2, AT2G05642, AT5G39390, TRM11, AT5G56040, AT5G16090, AIR9, AT4G04990, AT1G27540, ACT3, Cand1, BZIP9, MIR399a, ELP1, ATB BETA, AT3G13672, IRX12, PMR5, PIP1A, UNE9, AT4G35710, EDR2, AT3G50810, Tic20-IV,
AT1G03520, AT1G23220, AT1G80130, HIPP21, RNS1, CLE12, CYP79C2, AT1G61420, AT5G64552, HAC5, AT3G43490, AT1G74830, AT5G09620, AT2G46050, AT2G22160, AT4G01260, TUB1, AT2G23148, AT4G35270, AT4G39420, AT3G54070, HVA22C, AT2G36885, AT5G61370, AT5G10990,
MNP, GALS3, AT5G67610, SDR1, RTFL3, PSRP3/1, AT1G23970, HCC2, NSP3, AT2G40720, AGL79, AT1G77580, AT1G11210, AT3G15700, TPST, MAN2, OLI2, PAE2, AT1G76510, TUB6, AT1G06580, TL29, AT4G24140, EMB1687, BGLU22,
AT5G22960, CRU2, AT5G26970, AT5G47060, AT1G76280, AT1G19110, AT4G30370, XDH2, GLX2-4, AT1G72510, AT4G14260, AT3G62620, UMAMIT34, AT5G23900, AT5G15008, GRI, CKX7, TBL25, At17.1, MSR1, AT4G36750, AMT1;3, AT5G38980, CS26, TRM26,
AT3G52680, TOM22-V, AT1G55270, PP2-A13, RHD1, AT1G17010, AT5G01750, AT5G10960, P5CS1, AT3G57420, AT4G01735, PRS, MLP329, AT1G61795, AT5G28000, DIR6, PEP7, AT3G43110, BFT, AT1G63600, AT3G13740, AT5G37478, AT3G27480, AT2G14870, AGP18,
AT4G22870, ABCG21, AT5G50335, RPT2a, JAL34, AT5G45880, AT5G45480, XTH32, SGR5, HSL1, AT3G28690, NDB1, NIP6;1, DREB2B, PLA2-ALPHA, DAR6, AT5G49140, KCR1, ACA9, AT2G43261, MEE5, AT5G48220, TAAC, IQD24, AT1G36622,
AT2G32280, DGD2, AT2G29620, CENP-C, UGT71C3, SPR1, TPL, AT3G26610, AXR3, HSF A4A, AT2G43800, AT2G25220, BGLU28, UGT87A2, AT3G55420, PDE327, AT4G22610, AT1G75070, VDAC2, AT1G72090, AT4G15030, AT5G03820, AGP7, AT2G31740, NADK3,
AT5G18980, LCD, AT5G08570, ICE1, AT3G03272, MIR166g, ANT, AT5G09960, AT5G46620, AT1G66760, PMT5, AT4G00810, TLL1, OBP1, AT3G62499, PDLP3, STN8, FBS3, AT1G26208, AT1G26300, PDC3, AT5G60090, AT4G16360, AT5G16220, AGP2,
AT2G36370, AT5G61560, AT3G10470, AT5G08520, VPS46.1, AT3G19850, AT1G21940, AT1G01540, LpxK, AT2G38800, AT2G40530, UMAMIT36, AT1G26680, AT5G24940, AT5G53320, MLP43, AT3G49610, AT5G55350, AT1G64710, AT3G01202, AT1G50930, HAP6, CYP71B26, LCR83, TCP10,
AT5G42660, AT1G55750, AT2G35170, UGT88A1, AT4G08630, AT1G67820, AT3G45840, AT2G02840, AT1G49500, ENT7, AT5G01210, GA2OX6, AT1G73325, AT4G26660, AT1G43005, ZIP3, AT2G27360, AT3G50123, AT5G55560, AT3G27100, CBF2, PTAC12, AT3G44090, AT1G62820, SINAT2,
AT2G20463, AT4G01455, AT5G07152, RSL4, CSTF77, AT3G60480, PIP1C, AT2G04080, AT1G44010, RAN1, AT3G51010, HCF106, AT4G16442, AT4G26990, UGT74F2, AT5G50760, GulLO1, AT5G66590, AIR3, AT3G43400, AT4G37235, AT1G78810, AT5G37980, TFL1, AT2G38600,
SBT3.12, AT3G58930, MTN1, VHA-A3, AT2G39975, AUD1, AT3G55573, MIR172c, NOGC1, AT2G43018, NADP-ME2, scpl2, AT2G16385, LOG9, AT4G01330, AT2G35130, RUL1, AT1G62150, AT1G75740, AT3G50140, AT5G63410, AT5G04760, NRPB9B, AT2G01900, AT1G01880,
AT3G54440, G18F, AT3G56930, AT1G69450, AT3G44783, EXL6, ELF4-L2, AT4G32000, AT3G55580, AT1G58150, AT4G22485, BCAT7, AT1G29660, MYB94, AT1G76070, CIPK25, AT4G25610, AT3G24490, AT5G66550, AT1G11360, BGAL8, AT1G08592, AT5G52495, PME2, MEO,
ATML1, AT2G30730, AT2G10921, NAP, AT5G60022, AT4G12580, WRKY46, AT4G15460, AT3G51150, AT4G33905, AT1G15930, CIPK12, FUT4, GCR1, CIP111, AT1G49730, BGLU5, AT2G01080, AT3G23550, AT1G29090, AT4G02325, GRX480, PIF4, AGL56, AT1G51850,
AT5G25930, MIR2111a, AFP2, ABCB4, ECT8, AT2G35310, GNL2, NS1, AT2G34200, AT3G23175, AT3G51070, ZW9, UKL3, SPL1, AT1G29195, CP12-2, AT1G48670, AT5G03435, AT5G11010, FTSZ2-1, APC10, AT3G12510, AT1G69485, AT1G31530, AT3G06210,
AT5G43720, AT5G55140, AT2G21465, PUM23, SWEET14, AT1G77330, AT1G53543, AT5G60010, CEP2, AT5G54215, AT3G25700, AT2G02960, AT2G25482, FT, AT5G25360, AT4G05632, AT1G23050, AT5G37790, BRXL4, AT3G49307, scpl28, AT3G28790, CYP711A1, AT5G53100, AT2G35765,
CIPK5, YLS9, AT2G27660, VND1, AT5G14460, AT1G77520, MIR170, SK20, AT1G54720, PSK3, CIP7, IDL1, AT3G21351, PTAC16, AT5G24880, AT5G54145, ACS11, CLE27, BEE2, AT1G67800, AT3G19030, AT3G11560, AT2G19050, ZFP1, AT1G05520,
XTH14, TCX2, AT5G03830, OCT2, AT5G01881, AT1G20135, AT1G53542, CYP78A6, PHT4;2, AT4G23050, AT5G15260, AT5G16590, ZFP6, AT4G29960, AT5G49152, TRM23, AT4G25160, ACA7, AT3G04130, TPK2, AT3G50800, AT3G16700, AT3G51660, AT2G22955, AT5G20860,
DUR3, CCD7, HAT1, ESE3, MKS1, ALDH3I1, CYP77B1, AT2G43740, AT2G47790, PARVUS, AT1G26796, AT1G07485, AT1G61050, AIG2L, AT5G09225, AT1G18390, AT1G16850, PIL6, ADF5, AT5G20870, LCR23, AT2G17300, AT4G35785, DPE1, FAH1,
AT1G04810, AT1G14550, AT5G19875, AT1G17400, SK 11, RLK902, NPGR1, ATG18H, ANNAT4, AT1G10586, SRF6, AT1G45163, AT5G15265, AT1G01830, TCP3, AT4G02820, AT3G54790, AT1G20310, NAC3, AT2G42970, AT1G08032, AT5G52500, PDF2, TIP2;2, AT3G17998,
AT4G30380, AT4G36988, AT2G16405, ESE2, AT2G40560, AT3G01630, AT3G05110, GATA7, NCED3, SIP4, AT1G06840, AT2G46375, UMAMIT17, AT5G14360, NAC052, CIPK9, PSB28, OTP81, AT5G57460, UGT73B3, AT1G13448, AT5G38040, ABI2, NiaP, AT1G20040,
AT1G80220, ADC2, AT2G27420, AT3G12502, AT2G39040, NAC015, AT5G57610, NAC6, NPU, PUX2, SRF3, SBTI1.1, AT4G01650, AT3G22150, AT2G39300, PP2A-1, AT5G14230, TPR12, AT3G51940, AT1G68040, EMB2001, AT1G32520, GONST4, AT1G58265, AT2G34610,
AT1G04490, AT3G27210, PGRL1B, AT3G46690, AT4G04090, AT1G73066, AT1G80500, TPR16, VIM4, AT3G45110, AT5G65290, AT5G07571, AT3G22600, AT1G18850, AT4G36980, CRA1, ACD11, AT4G30410, AT1G73860, CPK20, AT1G64800, AT4G36268, ACI1, VIK, AT5G64320,
AT1G64235, AT2G30720, RLP34, GDI2, BDG1, AT2G40800, CYP705A2, AT2G25520, AT4G31810, AT5G39630, AT2G42110, TMT2, AT3G46360, AT3G06760, CSN5A, YY1, AT2G05518, AT4G16765, SYTA, FOLK, Kin3, AT5G17740, AT1G31875, AT3G04732, AT4G15010,
AT5G19580, AT4G22650, AT3G11110, CYP705A5, AT3G17740, AT1G08280, AT1G62420, AT1G26890, LpxD1, AT2G21220, AT3G28440, AT5G43960, AT5G53500, AT1G78840, AT2G33260, AT5G59530, CYP78A10, ARV1, AT5G10770, AT3G53830, AT2G27320, AT3G01890, AT1G62160, LOX5, AT1G78040,
APK1A, AT1G04360, UBC17, AT1G22230, AT2G36730, GLC, FAAH, AT1G53040, AT3G18840, AT1G75000, MLP34, AT3G23180, AT3G03270, RD21A, AT4G37480, PEL1, AT5G08505, AT4G21630, AT2G01480, HOL1, AT5G53140, AT1G70160, AT2G05250, AT2G30700, ASG5,
SNRK2.3, AT1G80200, GLR2.1, SYP132, AT5G57070, LOX4, AT5G28262, AT3G62570, AT5G18130, AT4G26005, FUT12, PEX19-2, AT4G01730, AT1G73380, ARP5, AT1G01240, BUD2, PP2-A4, CYP94D2, AT1G48960, AT4G20460, FAR1, AT3G15690, AT5G03500, AT4G25600,
FED A, RAD51C, AT5G63250, AT2G21860, ASE1, AT3G25210, AT4G14380, GLTP1, BIL4, AT5G42370, AT5G20700, AT2G25780, CYP81F4, AT1G34050, NAS2, AT5G62370, AT1G11410, AT1G16020, AT2G34585, AT3G24450, AT2G25605, AT1G52810, AT3G56740, AT1G63740, AT2G22520,
AGP41, AT3G12710, AT1G48280, CYC3B, AT5G06280, AT1G14470, CRF2, AT5G46100, AT4G15750, BLH11, AT2G17590, AT1G68160, AT5G38060, AT2G28690, AT5G16640, OMTF3, AT3G55720, CYP710A1, CPUORF47, AT2G11851, AT5G54010, AT5G27340, AT1G06135, AT5G15240, UMAMIT33,
CPR1, AT1G19620, AT3G45080, NOI, SQE6, 2-Cys Prx B, AT5G63080, AT5G02350, DEX1, AT2G14760, SRF8, AGO3, SPO11-2, CYP705A9, IAA6, AT2G23060, TUA5, ZIP12, AT1G15350, LACS9, AT2G27460, AT4G36170, AT3G45070, AT3G56370, AT2G31810,
AT3G53402, AT4G16835, AT3G02160, AT1G68862, AT2G36940, ARIA, AT4G34412, GASA4, AT2G41670, AT1G32290, RPA, MIR397a, LCR20, OSB3, AT3G59730, AT5G59760, AT3G13227, QSOX2, AT4G31480, AT5G24650, AT1G11370, GLU2, AT1G01890, YUC3, AT5G04386,
AT3G05905, AT1G73340, AT5G01300, AT1G30845, AT3G55290, AT5G23690, AT1G74450, AT1G36310, ITPK1, GH9B12, AT4G37510, AT5G25630, AXS2, AT1G15030, AT4G17080, AT2G03980, AT1G24430, TGA3, AT5G01760, MSRA5, scpl50, AT5G66740, G18E, EMB1030, AT1G60200,
ENODL14, AT1G07175, XSP1, FAS2, MT2A, AT3G10040, AT4G04745, HB33, ABCC5, AT5G65320, ABP1, AT4G31470, AT1G51402, ACHT3, KOM, PFK1, AT1G76590, AT5G09976, AT1G49800, RS2Z32, AT3G14395, AT1G78070, AT3G12650, OPT3, ATMRK1,
DND1, AT1G19330, AT1G06830, AT1G69523, AT1G30710, AT1G77780, BSMT1, MSL4, AT3G46850, RABA6b, CYP86A7, AT1G27670, MC6, AT1G23120, SERAT1;1, MIR391, AT1G01840, AT5G02420, AT1G23530, AT1G49850, AT3G14280, AT1G26790, AT3G52345, AT3G14067, AT5G15200,
TTL2, AT1G04720, AT3G23940, SOS1, AT4G15020, AT4G29270, CYSB, ZIP8, AT3G20030, TAF12, AT2G02520, AT3G50560, LBD29, WNK4, AT3G05950, ABCB1, LEA18, BTR1L, VDAC5, KASI, AXS1, AT5G11830, NPC3, AT1G01260, AT1G68620,
AT5G36130, AT3G27910, AT5G55530, XPL1, AT1G59833, HK5, AT5G55410, AT1G67210, AT1G16480, AT4G39404, AT3G43480, AT1G52820, AT1G78560, GUN1, AT3G21990, HCF208, AT4G16930, AT2G43320, AT3G05220, AT3G23633, SUS4, FRUCT5, AT4G39720, ST4C, AT4G33160,
JAL23, AT1G27050, AT3G21950, AT4G21140, AT5G67490, Tic22-IV, AT4G39745, AT3G19370, AT2G23118, GSTU28, AT3G09960, SKP2B, AT2G28970, AT4G15610, GID1B, TBL3, SUS6, PAT1, AT1G32225, ATSPS4F, AT5G51770, AT5G40810, AT1G15010, AT4G08910, AT4G13600,
AT1G55830, PYL12, AT5G11000, LRL2, AT2G46630, AT3G43890, AT1G80910, AT3G01190, AT1G07650, AT2G38550, GATL10, AT1G18460, AT4G25020, AT5G23903, IDD11, ABCA5, NPC6, AT5G17630, MUB5, TPPB, AT3G51171, emb1138, UMAMIT30, AT1G06090, AT3G26860,
KLCR2, UGD3, AT3G22540, AT3G15240, AT4G01335, RPL12-A, ACHT2, ICK5, AT1G36920, AT3G52570, ANK1, AT5G57785, ADH1, GLIP5, AT1G07440, AT5G58520, PUM15, AT2G42030, PDLP6, AT5G65207, ADT5, AT2G05812, AT1G34220, AT1G29620, CYP71A19,
AGL42, AT2G35208, AT1G66880, AT5G37530, AT3G10195, CYP718, U3B, HAT2, NAMT1, AT4G10695, AT3G02220, AT4G37225, AT3G54240, AT4G32950, ERD5, AT5G20736, emb2184, HB-3, CPK4, PRN, AT5G24010, NdhS, AT1G63720, AT3G16780, AT1G04040,
AT4G01890, PLP1, CYP96A9, AT2G28680, ftsh7, AT2G03330, AT2G33180, NFU3, TET4, AT5G66560, DIN2, AT4G17670, AT3G26235, AT3G13650, AT1G03982, AT4G35905, LDL2, AT3G03550, AT3G25290, AT3G58730, AT4G23090, AT2G16450, ROPGEF3, AT3G19010, AT4G35850,
AT4G01703, MIR158b, AT2G12905, AT5G01215, AIM1, AT1G14260, AT2G44120, AT1G51970, EMB140, AT1G23520, CLC-B, FIP1, GAUT11, AT5G43740, AT2G46640, HYD1, MAPKKK20, AT4G29520, CYP714A1, AT2G37400, ZIP2, AT1G02210, AT3G46280, AT4G21902, AT4G04750,
AT3G01513, UXS3, AT4G35130, AATP1, AT4G25585, AT5G52430, RTV1, RPT6A, FBH4, ARASP, AT3G06130, ZFHD1, AT5G53380, AGC1.7, SCRL4, AT2G40980, AT3G15115, ICR1, AT5G60400, AT1G65850, AT5G13400, AT3G59910, AT1G23720, GRL, AT5G59845,
AGL23, AT1G08610, AT3G25600, AT1G62370, AT4G30770, AT4G17900, APE2, AT5G35945, CRK, AT3G61160, AGP16, AT1G61750, AT3G52565, AT2G40360, AT3G61480, AT2G17442, AT3G08030, LAX3, AT4G38540, MGT1, AT5G26220, AT1G80170, PCR1, TRFL9, AT3G52350,
AT1G16670, AT4G16270, GGH2, AT2G27830, AT4G30350, TPK4, AT2G21840, AT1G52190, FRB1, AT5G11910, AT1G68920, AT4G08867, AT1G08270, AT4G22320, AT4G00305, AT4G18205, WAV2, AT2G20080, GulLO3, AT1G57590, SWAP70, SDH8, SEP3, AT3G46470, AT1G63105,
AT4G22760, AT1G24060, AT1G64910, AT2G31610, AT1G64370, CESA1, PAP3, AT4G29930, AT5G57960, CIPK8, AT5G51730, TPS10, AT2G43260, AT3G16670, GLL22, ERF2, AT5G46530, JAZ3, AT1G08890, AT3G25590, OZF2, SUC1, AT5G62780, AT4G39600, AT1G06990,
AT3G03730, AT1G54020, AT1G53200, AT2G01260, UGT71C5, AT5G04020, AT5G10946, EXPA17, PFD5, CHX16, AT5G09460, AT5G28642, AT1G70250, AT4G32970, NAC023, AT1G70990, ZAR1, PHT4;3, THO1, AT4G08640, GRP23, PHT4;1, AT2G38000, MIR869, CNX5,
AT4G32020, CYCB1;3, AT4G33730, AT2G46600, AT1G15630, AT1G73660, AT5G24600, AT1G08120, AT3G58090, COR47, AT2G18560, AT5G61970, AT2G05220, AT5G19050, AT3G10200, AT5G63220, PRA1.B2, AT3G29340, AT5G46610, AT1G50100, AT3G59765, AT2G17680, AT2G04115, Y14, AT3G44610,
AT2G47150, AAO2, AT5G40720, AT1G35780, PTL, ALG10, AT1G53460, AT3G63090, AT4G36245, NAC014, TCP16, RLP28, AT1G28390, AT2G29654, AT3G17340, AT1G10490, AT3G47980, HB-12, AT4G36370, TBL28, AT5G53330, SIP2;1, SSL1, CRCK1, AT1G59880,
AT5G48420, AT5G45275, AT2G37810, VCS, AT2G47550, SCPL11, AT2G34820, AT1G76110, AT5G45973, AT3G53860, GSTU19, ALDH10A8, MYB40, AT5G02860, AT1G80120, CYP71B16, AGP40, AT3G07010, AT3G27180, AT4G09760, STR16, AT4G21260, CRTISO, APK2A, ABI1,
AT3G61300, NAS3, AT3G54800, AT1G03890, PERK10, YUC7, AT3G05155, IQD12, AT3G61790, AT3G15760, AT2G23110, ERL1, AT5G47540, GEX2, AT5G01910, AT5G59100, CSLA03, AT2G36255, LINC3, AT2G47340, SDR4, AT4G20820, AT3G48380, XRCC3, GSTU3,
EMB1895, AT5G50360, AT1G55590, AT1G62250, AT5G23680, AT1G52000, AT2G32580, PDE338, AT5G38050, AT3G51500, AT5G42210, AT3G50120, MAPR3, AT5G12220, AT2G17880, PRORP1, PKL, PME61, AT2G36810, AT1G78480, MCM10, EP1, SVL1, SKS2, GulLO5,
AT1G23170, AT5G47940, AT3G44091, MAKR4, AT5G14710, AT1G02890, AT3G59320, RLK1, DOF2.4, AT4G33865, AT5G01660, AT5G07940, SDE3, AT2G40390, WIN2, AT1G19340, AT4G24790, MYB83, AT5G63240, CNGC17, AT5G01320, UGT71C2, AT1G15002, AT1G74940, ChiC,
KAI2, AT5G16110, MPK20, AT2G42885, AT4G01410, AT4G30230, AT5G35370, AT4G23432, EXO70A1, CYP81D3, ALD1, AT2G28370, MDHAR, ALA2, AT4G19860, CAM2, FLS3, AT1G66790, UGT84A1, RIN4, PDE135, GTG2, AT3G20150, AT1G77600, WES1,
5PTase12, AT3G58000, UBC13, AT5G50361, AT-HSFB2B, AT1G64590, TBL39, AT3G28925, P5CS2, CYP96A4, RGP1, BSM, AT4G08039, PGR7, AT2G29452, AT5G19590, AT3G16840, AT3G43520, CXIP2, EC1.4, CRK25, UBP16, AT4G25250, ARPC1A, MYB76,
RKL1, NPR1, AT1G12015, AT5G07225, UGT89B1, ATK4, PAO2, ACR12, AT2G30940, AT3G54550, AT4G35670, AT2G07240, GlcNAc1pUT1, AT1G53400, MRH1, AT1G13610, NAXT1, AT5G66650, AT5G53486, VEP1, AT4G32760, AT3G45243, iqd15, AT1G10380, AT1G52140,
AT3G01730, AT1G45243, NDA2, BBD1, AT4G23760, AT4G16060, AT4G22730, AT5G42320, AT5G44900, AT3G53870, AT5G20885, AT5G03310, WRKY23, AT3G21960, EXPA9, AT1G71710, SPS2F, AT2G01330, CPNIFS, AT1G76065, AT3G04140, AGL48, AT3G15940, CDC48B, AT4G27450,
AT4G00390, AT5G47250, AT1G15120, AT3G17750, DHDPS2, AT1G01490, RR16, AT5G03700, ACT4, MGT2, AT2G20280, AT1G62050, AT3G19895, AT2G16980, AT5G02480, GA3OX1, AT2G01610, AT4G14819, AT2G38544, AT2G45990, AT3G01560, AT5G61610, AT3G29630, AT1G19230, AT1G08035,
CBL7, AT5G11310, ETT, AT1G12990, AT1G64530, AT2G44230, TIP3;1, AT5G27330, AT2G24880, SLK2, AT3G52480, AT4G39700, AT2G03570, AT1G33250, AT2G10602, AT3G60680, MSI3, RGE1, AT1G28710, AT3G07000, AT2G03550, DPA4, AT5G41280, AT3G51057, NEK3,
BSK2, AT1G23910, RALFL27, AT1G68230, AT5G54760, BGLU21, AT1G70200, ATK1, AT2G37730, ALAAT2, ARD3, SNRK2.5, AT4G09120, AT1G04445, NOL, CRCK3, AT3G18410, AT5G22315, AT1G08165, MIR826a, ATI1, EIF3C, AT5G65340, AT3G22730, SNF7.1,
AT2G34355, TCP11, AT1G34010, AT4G03285, AT2G42060, AT4G14650, AT3G55140, AT1G48953, AT4G28080, AT3G51400, AT5G65900, AT3G61550, SCRL16, AT5G07770, AT4G14270, AT1G32975, AT4G08267, AT2G39390, AT5G35926, LCR22, CAD5, GIK, AT4G18670, AT4G25692, MEE66,
AT1G76010, OPT6, AT5G10560, RLP44, AT5G02615, AT1G62690, AT4G29640, emb1211, AT5G27930, RL6, MYC2, ASD2, AT3G60560, PDLP8, LEP, AT1G67790, SWEET2, AT5G19170, SRT2, AT4G11745, AT3G55566, AT1G09935, HAM1, AT1G05310, AT2G47010,
BGLU9, AT5G01075, AT2G01010, AT1G79260, JAZ4, AT2G27060, SPY, AT1G36925, CESA2, AT4G29103, AT5G19740, RABA1e, AT3G52920, SPX4, AT1G77290, IQD29, AT5G59130, AT1G28740, PIN8, RABA5d, AT2G36260, PEN3, SEC15B, BAG2, AT2G03130,
AT4G21570, ORP1D, AT5G58510, AT1G07210, MSS1, AT1G58390, AOP1, AT1G21660, AT2G03240, CRK22, AT1G70581, AT2G35880, AT2G36980, EDA11, AT2G23755, AT3G01720, LHT2, AT3G14840, AT4G25690, AT5G20660, EMB2247, AT3G15110, AT2G01600, AT2G32970, NHX3,
AT2G38370, AT5G06520, AT1G53930, CYP72A9, NST1, SBP3, AT3G27520, AT3G58720, AT3G18930, AT1G59950, CLC-A, AT1G12530, AT2G17160, AT3G26460, PAPP2C, NUDX15, GLYI4, AT2G13150, AGL19, AT1G50750, AT5G65250, AT1G23390, HAB2, PLL1, RLP32,
AT4G00910, AT5G64670, AT2G44070, TI2, AT4G08210, ATG12A, AGP24, AT1G54640, ERD2, AT5G18260, AT1G10820, TBL2, HFR1, AT1G73530, AT5G52730, AT1G24405, BAG5, CER3, AT1G77855, AT5G48550, AT5G20740, EMB2758, AT5G46650, AT4G05497, AT2G47440,
AT3G63233, AT4G17680, AT3G20800, AT1G43020, RD2, CRK14, AT1G15610, AT2G47360, AT1G54930, AT1G67875, AT4G27300, MAPKKK14, GONST3, CAM6, GCL1, AT4G02715, AT5G14350, AT4G02900, UMAMIT47, AT3G50695, RAP2.2, AT1G65070, AT4G31875, AT1G71865, RTFL6,
AT2G22890, AT3G53400, AT4G34480, AT1G62981, LAG13, DRT100, AT1G07985, AT5G15570, AT3G14880, AT5G66050, CCR1, BOR1, GAD, AT2G36815, AT4G09170, CYP72C1, AT5G17200, GH9B10, SLY2, AT4G17280, AT2G16340, AT2G33490, AT4G35410, SOT7, AT5G54360,
CKX3, AT3G51620, GSL8, AT4G21640, AT5G43420, AT5G44580, GSL03, AT3G62960, AT5G04960, ABA2, AT5G05657, CYP96A13, MDO1, KAN3, AT3G32150, AT3G60320, VSP2, AT1G65483, AT3G30845, AT5G61660, NF-YC10, AT3G17800, AT2G36930, PPT2, AT2G02835,
AT4G11190, AT1G63850, AT1G50630, AT3G29410, AT1G04800, AT5G04440, AT5G59990, RD28, AIF1, AT5G41100, AT5G40900, AT4G35690, AT5G02230, AT5G38500, HSF4, MS2, AT4G26255, MTP11, SNOR111, AT1G69150, ASP4, AT1G72480, AT2G40480, AT4G28330, AT4G17505,
AT1G75530, PMSR2, AT4G16070, AT1G14960, AT1G13850, AT4G32765, AT3G01260, AT2G32760, AT1G75880, AT1G26800, AT5G11475, AGL57, VTE1, WNK1, TTG2, AT3G30580, MYB82, AT2G01870, NSI, AT4G11876, CDKD1;1, RUXF, AT5G64550, NLP1, AT1G20735,
AT5G67430, AT3G54000, ARAC1, AT4G23895, RTFL12, CNBT1, AT1G69790, TPC1, AT5G09463, cwINV6, AT1G26880, VAMP725, PHS1, AT3G50290, SCAMP3, AT5G13500, AT1G59885, AT1G29025, GAE5, AT3G15810, AT3G57062, AT1G21000, AT1G51090, AT1G02080, AT1G66920,
TIM44-2, RUP2, AT5G09462, RSZ22a, UMAMIT46, AT1G52460, AT5G22390, AT5G03550, AT5G61170, AT1G49740, SWN, AT1G52325, PIS1, AT3G23090, MIR863, arpc2b, AT1G65845, AT4G34910, GSTF10, GLTP3, CML11, AT4G18850, AT3G07730, AT5G58340, AT4G33070,
AT5G61300, LUP5, TBL38, LON4, AT2G28360, AT5G35603, PIRL5, AT1G09440, CES101, CINV2, LBD37, AT3G62120, AT5G39480, AT5G01365, AT1G04625, AGP4, AT2G31800, AT1G32970, AT1G05870, AT4G02420, MYB34, AT1G18900, AT5G10340, AT1G72080, AT2G23834,
ORA47, AT2G20170, AT5G59540, AT1G76720, AT5G65180, NUDT20, AT1G14990, AT3G59240, AT1G32700, AT5G08510, AT1G23030, AT3G19035, AT1G54420, AT2G27900, AT5G26300, AT1G49032, CIPK26, AT1G62978, AT2G44380, H2AXA, THIC, PYD1, FLS2, AT4G16450, GSTF14,
PUP19, AT1G02320, AT4G21930, AT2G02640, AT2G37580, PIP1;5, RFO1, RABA2c, SGP1, AT2G22060, AT3G23690, AT4G21920, AT5G25450, AT5G25530, DL1C, AT2G33970, HAT3, GIS, TUB2, AT3G13990, AT3G13686, AT3G25715, AT3G48400, AT1G03610, CAX3,
AT1G56700, AT3G07600, AT3G21600, RTFL5, AT1G64385, AT2G35290, ZIP1, AT1G35190, AT1G65481, SPIK, AT1G76610, GRF2, AT4G03040, DXR, AT2G23100, EPF2, AT5G55150, AT2G16015, AT5G14430, AT3G61545, AT3G11530, AT3G16660, PBP1, AT5G57060, AT4G03290,
AT4G03635, AT2G25185, MYB28, RUP1, DRM2, AT1G22160, PRXR1, IGMT1, AT1G67020, XTH7, MYB14, AT3G13560, MOS14, AT2G36440, HO2, AT3G52530, SOL1, GLP5, HSFB3, AT1G61667, EXPA7, BBX12, PLC1, HP6, AT5G38920,
AT5G21100, CSY1, ALMT12, AT1G45230, BGLU18, PI4K GAMMA 7, IAMT1, AT5G06770, AT4G34419, AT3G26450, CBSX5, AT1G19968, NDF5, AT3G46720, GA2OX8, AT4G20470, AT4G39270, MEF7, WRKY14, HTA2, AT4G03728, GLYR1, PCME, TPS03, MYBC1,
AT1G15620, AT3G02910, AREB3, AT4G38690, CYP71B37, AT4G39040, AT4G27595, NAP5, AT1G19190, AT2G41160, AT1G60760, AT2G47330, AT5G43870, UGT84B2, PEN1, BGLU25, AT1G77700, RABA1i, AT1G11380, TCH3, ENODL8, TOC64-III, AT2G07687, AT1G29550, Erv1,
IRX14-L, AT2G31560, AT5G17795, AT1G29670, DES-1-LIKE, AT3G45955, RRA3, AT5G07860, UEV1D-4, AHP2, SVB, AT2G36860, NFU1, AtS40-3, AT1G54680, AT3G15630, AT3G28270, GSTU23, JAL33, AT1G47300, PTF1, NAC074, AT5G35732, PEPR1, AT5G17040,
GATA14, CYP705A19, AT1G49840, AT5G62110, AT4G05160, MIR163, CYN, D-CDES, AT5G17820, AT5G43730, RBP-DR1, CYP82F1, AT1G70190, SIP1A, AT4G17453, AT1G70000, SAG20, AT3G14520, FEY, CRR2, AT5G12323, AT1G24030, MEKK3, AT2G15260, MIR156d,
PMEI1, CKL6, AT3G15750, AT4G01400, AT2G10450, AT3G49230, AT1G61180, AT3G22810, POL, AT3G03000, AT1G62290, CLE2, AT1G31410, AT1G15640, RHM1, SNRK2.2, AT3G43120, HMGB2, HIK, AT4G08960, RGLG2, AT1G31750, LCR7, AT1G23052, AT5G35200,
AT5G57670, GLP9, AT2G04170, TT1, PDIL1-2, INT1, AT5G22460, OEP80, CPK6, ZW2, LUP1, AT2G34315, AT4G39361, AT3G26550, AT1G30740, SCAR4, AT2G22340, AT1G27850, AT1G14240, AT1G66045, AT1G04171, AT2G36792, AT3G14560, scpl3, ADR1-L3,
AT2G29250, AT2G19410, AT1G02810, AT5G16200, RBE, RTFL14, STY17, AT1G52470, AGL95, AT3G03280, AT1G61710, AT3G44780, AT1G62240, AT5G66568, PIP2B, PI, AT3G26440, sks16, AT1G15650, MDP40, SPPL4, NRS/ER, AT1G52855, AT2G03470, BAT1,
AT5G50270, eIF6A, UVR3, VSP1, AT1G06480, AT1G55805, AT1G28580, AT3G27825, AT5G15010, CDPK19, emb2410, AT1G32190, AT3G17070, PRE1, AT4G24275, PSK1, RBL4, AT4G11030, LPR1, DIC2, XTH15, EDA12, AT1G14480, OPT5, AT1G03990,
AT1G59865, AT1G75420, LCR26, AT4G21580, AT1G73580, CLE8, PYD4, AT1G78250, AT3G17060, AT2G41312, NIP5;1, AT1G01170, AT3G46990, AT1G52330, CYP71B11, AT1G03030, AT5G63180, AT3G56480, AT5G59732, AT3G23750, AT2G33710, AT5G09461, AOX1D, GLR2, CEP1,
LSH7, FEI1, AT3G50640, SCPL12, AT3G51200, AT2G38500, AT2G21640, AT1G42980, AT2G32795, AT4G23040, HDA6, AMR1, AT5G59140, AT3G59210, AT5G44820, AT5G46580, AT4G32750, AT2G08986, AT2G17150, AT2G28410, CCL, AT5G60000, AT5G04750, PTAC6, AT4G24565,
Haspin, AT1G29000, AT5G02330, XCT, AT1G11920, PLS, MEF3, AT1G13240, AT4G28703, AT2G33200, AT4G28030, AT2G48030, AT5G63190, AT1G31940, AT3G27390, AT5G63960, ENP, NSP2, AT5G05230, EXO70D1, AT5G21950, AT3G57220, MPK9, NF-YA1, AT5G55650,
WLIM2a, AT5G35375, HB28, AT1G26620, AT4G39795, AT5G56890, MKK7, AT5G64820, AGL49, AT3G50280, TINY2, LBD9, AT4G17960, TET9, AT1G14460, BBX27, OFP15, AT2G46040, AT1G06137, IDD2, HDT4, IAA16, AT5G46630, SUMM2, AT5G60460,
AT1G28750, AT2G26160, AT1G75730, C/VIF2, AT4G11020, IBM1, AT4G17975, AT3G59850, AT2G29660, AT1G74990, AT5G58830, AT3G26480, AT3G51360, AT5G17210, AT1G09390, AT1G12500, AT3G60690, ABIL4, AT5G20110, AT1G75060, PRORP3, AT4G10910, AT2G39400, BIN4, MLP423,
GLR2.2, HEMG2, AT5G56850, NEK2, AT3G26880, AT4G23740, PSBO1, MAC5C, AT5G57970, AT3G13275, AT2G40570, AT4G37280, AT3G50665, ABA4, AT5G16730, AT1G68810, AT5G54480, AT4G02110, CXE17, AT1G80180, AT4G18180, AT5G15750, AT5G46930, PRP4, AT5G44350,
AT4G20000, SC3, AT1G68390, AT3G45935, AT1G20823, TOM20-2, AT5G22810, AT4G20880, AT1G66440, AT5G52780, ELO1, CP1, NRT2.3, CLE7, UMAMIT26, SDG40, AT4G14900, AT5G61240, AT3G45950, AT1G24485, HB-2, AT2G36030, AT4G34380, AT2G42975, AT5G09975,
AT5G57400, AT3G51330, GID1A, AT2G37800, SAG13, AT5G53960, AT3G09020, HSFC1, AT1G31163, AT1G09500, PMT1, AT4G01740, SULTR1;3, AT2G22070, PSF1, AGL78, NTL, AT2G40820, AT1G66480, AT4G30250, DES1, AT5G66567, AT5G05890, ATL15, AT3G50337,
AT5G15120, AT1G07580, AT1G68200, AT4G23390, SVP, GDU4, EXP3, AT2G39520, AT4G06688, GL22, AT3G49970, TTG1, AT1G25230, AT1G08590, AT1G68180, REM1, VAG2, AT1G45015, AT3G45680, DGK3, AT5G01070, AT1G73740, AT2G27390, NET1B, CYP90D1,
RBL1, DIN4, AT5G64430, AT4G15980, AT1G19400, NPC1, CIP1, EGL3, AT1G11185, AFB4, AT4G32375, AT5G67220, SRF7, VSR6, AT3G61270, ABCI12, AT5G47970, AT5G07420, AT3G54400, AT3G49460, POK2, AT5G09850, AT5G17900, AT5G59660, CNGC4,
AT2G34580, BGAL1, AT1G35330, AT1G67780, WRKY49, AT4G18260, AT1G52905, MAN1, MUR1, LTP2, AT3G50840, AT4G04077, ASN2, AT4G28440, LHCB3, AT5G65925, AT1G27030, BHLH92, AT1G49460, TMT3, AT1G16860, MES17, AT1G52750, PTI1-4, CAL,
CER4, UTr7, PSBQA, AT5G44860, AT2G31432, AT2G45920, AT3G22620, AT3G15640, AT5G20030, AT3G15740, ATSK12, AT1G79150, AT3G24216, AT5G10540, AT1G16858, AT1G68600, AT1G11340, AT4G35240, HMGB1, NAGS1, ROPGAP3, AT4G30150, MHX, AT3G60490, AT5G54020,
RABA2D, 5PTASE13

Family: HB
GEO sample: GSM1925328
